# FOSL1 (FOS like 1, AP-1 transcription factor subunit)

Organism: Homo sapiens
Source: ChEA3 tissue library, pancreas
Content: genes co-expressed with the factor in samples of this tissue

Co-expressed genes (300):
H2AX, POLA2, TUBB4B, FANCG, C11orf68, MCM2, SUV39H1, PHF19, PLK1, TUBA1C, SRM, TACC3, ESPL1, CDT1, CDC20, KIFC1, E2F1, RRP9, TK1, CENPO, CDCA5, FAM53A, VARS1, PA2G4, ADRM1,
HROB, ARMC6, RNF26, MCM5, IRAK1, AXL, TSPAN4, BYSL, IPO4, CCNF, ADISSP, NCAPH, MYBL2, DPP3, PSRC1, POC1A, MCIDAS, NCAPD3, TEDC2, TROAP, INCENP, RPL12P14, CATSPER1, CCDC86, MEPCE,
EHD1, SIGMAR1, EIF6, MCM4, LRRC20, GAPDH, FEN1, LRRC46, CDCA8, PUF60, NAT10, IL31RA, ALOXE3, TUBA1B, RAD54L, FANCE, TIMELESS, SNRPB, KIF24, ENO1, SARS2, CAD, EIF5A, IFRD2, FJX1,
PRMT5, AC112497.1, WDR62, ORC1, TWNK, BANF1, PKMYT1, ORAI1, MRGBP, ERFE, KIF2C, PPP1CA, RACGAP1, TPD52L2, APEX2, KIF22, FOXRED1, HGH1, SH2D5, STIP1, HMBS, E2F4, CDK4, CYC1, KRT8P50,
SNX8, CHST14, SSRP1, C19orf33, KRT8P7, RAB1B, TRAIP, KRT8P13, MCM7, GTSE1, RUVBL2, FOXRED2, PPP1R14B, E2F8, MEN1, PPRC1, PSMD2, AC090505.5, CENPM, DPAGT1, RP1-186E20.1, ANKRD2, PTDSS1, RBM14, ATAD3A,
DRAP1, FOXD1, KCNJ5-AS1, TCF19, SAC3D1, CFL1, MYH15, NCAPD2, ZWINT, HASPIN, GPR137, MCRS1, SDHAP3, TM4SF19, NCAPG2, SPINDOC, TOMM40, RBM42, KRT8P49, RAD51, SF3B4, CATSPERZ, STIP1P3, KIF20A, RRS1,
DTYMK, CCDC85B, SDHA, PSMC3, U2AF2, FOXM1, TCOF1, CDCA4, AURKA, CEP72, DCPS, AKT1S1, RPL29P30, PKM, HDGF, BRME1, GEMIN4, RNASEH2A, DPH2, PXN, ATP5MC1P4, E2F7, CTU2, PTBP1, PYCR3,
KRT8P3, SMYD5, LMNB2, TEAD4, TUBG1, RELA, ERAL1, CDC45, ATIC, CENPA, HNRNPAB, SPAG5, WDR46, KRT8P32, NOC4L, DNAAF5, DHX37, TICRR, AIFM2, CIT, EEFSEC, PES1, HMGA1, MRPS12, KRT18P10,
CTPS1, MTHFD1, PRC1, SLC25A10, HPCAL1, CDC25B, WNT5B, RP11-393N4.2, MRTO4, NUP188, MTA2, RPS6KA4, CLMB, TMEM201, PFKP, ACSM4, MLST8, CDC25A, FADD, BOP1, THOP1, TYSND1, LBX2, OR7E38P, HYAL3,
WDR4, RPL29P7, RP11-1166P10.1, FTSJ1, VSTM1, ALYREF, PRELID1, EIF4G1, FASTKD4, TLCD1, NSUN5, ALG3, POLD2, NOC2L, PSMD3, GINS1, PPP2R5D, AURKB, UCK2, HMGA1P1, CABLES2, NUP93, RFWD3, RIC8A, DPF2,
BCL9L, UBE2M, KRT8P22, PEX14, GRWD1, KIF4A, PFAS, RP5-1057J7.1, RPL8, MCM3, CLN6, RCC1L, FANCI, BCAR3, PSMD13, SHMT2, GPR39, RP11-372E1.1, KRT8P33, GSS, TM4SF19-DYNLT2B, GRK6P1, IFITM9P, ENTR1, NLE1,
UNG, ABCF2, PROSER2, HJURP, BAG6, TSPAN17, SHC1, POLDIP2, TRIM28, DYSF, SART1, RHOG, ATP6V0A4, ATRIP, ACTL8, UHRF1, KRT8P14, DNMBP, ZDHHC16, VPS52, ADRB2, MRPL37, KCNS1, CFL1P2, HPS6
